microRNA set: ligase activity
Species: Homo sapiens
Database: miEAA, miRPathDB GO Molecular function mature

microRNAs (7):
hsa-miR-5187-5p, hsa-miR-191-5p, hsa-miR-92a-3p, hsa-miR-331-3p, hsa-miR-6872-5p, hsa-miR-615-3p, hsa-miR-324-5p
